# catecholaminergic polymorphic ventricular tachycardia

Organism: Homo sapiens
Source: DISEASES (Jensen lab), knowledge channel; confidence from 1 to 5

A heart conduction disease characterized by adrenergically induced ventricular tachycardia manifesting as syncope and sudden death during exercise, stress or catecholamine infusion without the presence of structural cardiac abnormalities.

Genes annotated directly: confidence 5, MedlinePlus (6):
CALM1, CALM2, CALM3, CASQ2, RYR2, TECRL

Identifier: DOID:0060674
Synonyms: bidirectional tachycardia induced by catecholamines; catecholamine-induced polymorphic ventricular tachycardia
Parent terms: is a monogenic disease; is a heart conduction disease; is a Ventricular Tachycardia
